SALL4 (spalt like transcription factor 4)
Homo sapiens, TransmiR v3, literature

Activated microRNAs (1):
- mmu-mir-146a: Hepa1-6, ChIP, Luciferase reporter assay; PMID 31143524

Repressed microRNAs (1):
- hsa-mir-200c: HLCZ01, ChIP, Luciferase reporter assay; PMID 29593314
